Structure: adult fruitless pSG-d neuron
Species: Drosophila melanogaster
Database: Alliance of Genome Resources curated wild-type expression
Description: Adult fruitless neuron with its soma in the ventral subesophageal zone (Cachero et al., 2010). It projects dorsally, then turns laterally to arborize in a lateral inferior region of the brain (Cachero et al., 2010).
Identifier: FBbt:00110519
Synonyms: fru-pSG-d; pSG-d neuron
Parent terms: is a fruitless expressing neuron; is a gnathal ganglion neuron; is a adult CNS neuron

Genes expressed here (1):
- fru (fruitless): (adult stage, in situ reporter) PMID:20832311
